Organism: Caenorhabditis elegans
Source: Alliance of Genome Resources disease annotations
Evidence codes: IEA electronic annotation

Associated genes (4):
- nhr-69 (Nuclear hormone receptor family member nhr-69): implicated via orthology, IEA based on HNF4A (Hsa), Hnf4 (Dme), Hnf4a (Mmu)
- nhr-64 (Nuclear hormone receptor family member nhr-64): implicated via orthology, IEA based on HNF4A (Hsa), Hnf4 (Dme), Hnf4a (Mmu)
- nhr-49 (NR LBD domain-containing protein;Nuclear hormone receptor family member nhr-49): implicated via orthology, IEA based on HNF4A (Hsa), Hnf4a (Mmu)
- nhr-35 (Nuclear hormone receptor family member nhr-35): implicated via orthology, IEA based on HNF4A (Hsa), Hnf4 (Dme), Hnf4a (Mmu)

Disease: maturity-onset diabetes of the young type 1
A maturity-onset diabetes of the young that has material basis in mutation in the HNF4A gene on chromosome 20.
Identifier: DOID:0111099
Synonyms: Diabetes Mellitus Type 2; Mild Juvenile Diabetes Mellitus; MODY1; MODY, Type 1
Parent terms: is a maturity-onset diabetes of the young
